# Memory CD4+ T cell, Skin

Organism: Homo sapiens
Source: CellMarker 2.0
Tissue: Skin
Condition: normal

Marker genes (2):
- CD3E (CD3 epsilon subunit of T-cell receptor complex): experiment (PMID 33963011)
- CD4 (CD4 molecule): experiment (PMID 33963011)

Cell Ontology: CL:0000897
Papers: Predicting anti-PD-1 responders in malignant melanoma from the frequency of S100A9+ monocytes in the blood. Journal for immunotherapy of cancer 2021 (PMID 33963011)
